Organism: Homo sapiens
Source: Harmonizome dataset Pathway Commons Protein-Protein Interactions
Set type: interacting protein
Association: protein-protein associations from low-throughput or high-throughput protein-protein interaction data
Measurement: association by data aggregation

Genes (3):
- PPP1R9B (protein phosphatase 1 regulatory subunit 9B)
- CCKBR (cholecystokinin B receptor)
- CCK (cholecystokinin)

Gene list: CCKAR
cholecystokinin A receptor. This gene encodes a G-protein coupled receptor that binds non-sulfated members of the cholecystokinin (CCK) family of peptide hormones. This receptor is a major physiologic mediator of pancreatic enzyme secretion and smooth muscle contraction of the gallbladder and stomach. In the central and peripheral nervous system this receptor regulates satiety and the release of beta-endorphin and dopamine. [provided by RefSeq, Jul 2008] (NCBI Entrez Gene Database, 886)
Link: http://www.ncbi.nlm.nih.gov/gene/886
